Organism: Homo sapiens
Source: Harmonizome dataset Pathway Commons Protein-Protein Interactions
Set type: interacting protein
Association: protein-protein associations from low-throughput or high-throughput protein-protein interaction data
Measurement: association by data aggregation

Genes (18):
- AHR (aryl hydrocarbon receptor)
- AR (androgen receptor)
- ASH2L (ASH2 like, histone lysine methyltransferase complex subunit)
- ASXL1 (ASXL transcriptional regulator 1)
- EED (embryonic ectoderm development)
- ELAVL1 (ELAV like RNA binding protein 1)
- ERG (ETS transcription factor ERG)
- FOXA2 (forkhead box A2)
- H3-4 (H3.4 histone, cluster member)
- HDAC7 (histone deacetylase 7)
- KDM6A (lysine demethylase 6A)
- KMT2A (lysine methyltransferase 2A)
- KMT2D (lysine methyltransferase 2D)
- ONECUT1 (one cut homeobox 1)
- SEZ6L2 (seizure related 6 homolog like 2)
- SUMO2 (small ubiquitin like modifier 2)
- TBP (TATA-box binding protein)
- TLE1 (TLE family member 1, transcriptional corepressor)

Set: FOXA1
forkhead box A1. This gene encodes a member of the forkhead class of DNA-binding proteins. These hepatocyte nuclear factors are transcriptional activators for liver-specific transcripts such as albumin and transthyretin, and they also interact with chromatin. Similar family members in mice have roles in the regulation of metabolism and in the differentiation of the pancreas and liver. [provided by RefSeq, Jul 2008] (NCBI Entrez Gene Database, 3169)
Link: http://www.ncbi.nlm.nih.gov/gene/3169
